ZSCAN5B (zinc finger and SCAN domain containing 5B)
Homo sapiens, ChEA3 tissue library, other lower GI

Content: genes co-expressed with the factor in samples of this tissue

Co-expressed genes (300):
AC011753.6, ALG1L3P, RPL23AP71, UBE2DNL, RP11-719N22.1, ABCD1P5, RP11-123C5.5, RP11-293G6__B.8, ERP29P1, RP11-613F22.7, AC015849.14, RPS27P23, RP11-249L21.4, RP11-956J14.2, RPL5P33, IGKV1OR10-1, RP11-10G12.1, RP11-1134I14.4, RP11-1042B17.2, PSMB3P2, MFAP1P1, CALHM3, RPL15P1, UBBP4, RP11-254G11.1,
RP11-615I16.1, NPM1P24, ASMT, RP11-659G9.1, RP5-988G15.1, EIF4A1P6, RP11-219I21.1, RP11-30K9.1, RPL7P20, PPIAP11, CDH22, CCND3P1, XRCC6P4, RP4-566D2.1, RP5-1057J7.1, RP11-97O12.3, RP11-259P6.3, FABP5P3, NPIPB1P, RPL7P44, RPS24P13, AC009120.8, RPL21P107, CLEC4G, RP11-212D19.5,
RPL5P15, RP11-234N17.1, RP11-190C22.1, RPL3P13, RP11-299L17.1, RP11-1094M14.7, ZNF322P1, RP3-406A7.3, AB019441.29, ANKRD30A, RP11-112N19.1, GAPDHP32, RP11-339A7.1, RP11-404O13.4, HOXC5, RPL6P29, RPL21P131, RPL21P1, RP11-345J13.1, PKMP3, RP4-631H13.5, RP11-25I15.1, RPL7AP73, RPL15P2, AC092641.2,
TUBBP1, GAPDHP2, PLPP4, RPSAP26, RP11-366M4.2, AC011380.8, RP11-296A16.1, GAPDHP37, ATP5F1BP1, TMED10P1, RP11-428L21.2, TRAPPC12, GS1-111G14.1, CTD-2207O23.10, RP11-242C24.2, RP11-14K2.1, EEF1A1P19, DLGAP3, DUS3L, CAMK2N2, RP11-788M5.3, RP11-98E6.1, RPS10P28, GAPDHP71, BLZF2P,
RPS14P8, TERF1P5, GRM1, RPSAP15, AC092066.6, RPL17P3, CCIN, RPL7AP71, AC092798.2, AP000620.1, RPL21P17, CH17-12M21.1, RP11-163E9.2, HLA-DQB2, RPL13P12, SIX3, MTND6P18, RPS11P5, RP11-253E3.1, RP11-426K3.1, TSKS, ALG1L1P, RPL13AP5, CTB-133G6.1, RPL5P5,
RP11-69L16.5, RPL35, UCP3, CXXC1P1, AADACL4, RPS10P3, GOLGA2P6, DND1P1, GLB1L2, RP11-941H19.1, RPL12P2, RP11-426L16.10, RPS26P31, H3P44, TBC1D3JP, H3P36, ASLP1, RP11-1029M24.1, C14orf180, FAUP1, GDPD4, TMEM255A, RP11-337A23.5, RHOQP1, RPL10P3,
FPGS, SNHG28, GAPDHP40, CTB-1048E9.7, RP11-226E21.4, PLA2G1B, RPL7AP33, GP1BB, RPS3AP12, RP11-133N21.7, RP11-51L5.5, PTPN5, AC139143.2, RP11-552F3.12, MTCYBP22, NOC2LP1, FUNDC2P2, RPL5P29, RPL6P27, KCNV2, RP11-1072C15.1, RPL31P15, AC021106.1, CYP2F1, CPLX1,
PABPC1P4, RPSAP76, SH3GL1P3, FBXO39, AC090958.1, RP11-561B11.1, RPS7P3, RP11-459A10.1, SEPTIN7P9, RP11-793H13.10, RP11-452G18.2, RP11-1110J8.1, CSNK2A3, WNT6, H3P6, RPS4XP4, RPS2P46, NPW, RPS3AP15, HSPA8P8, AC004158.1, RP11-2H8.4, RP11-7F17.1, WDR86, RPL3P12,
RPL13AP7, RPL3P2, DNAJC19P9, RPL34P18, LONP1, UBBP1, AC013474.4, RP11-424C20.2, SOWAHD, RP11-169K16.8, SNX32, RP11-296A18.5, RP3-391O22.3, RP11-34P1.1, NPM1P34, CPHL1P, RP11-411B6.6, WFDC3, AP000354.2, HOXA10-HOXA9, GAL, RP11-220D10.1, RP11-216L13.17, CTB-96E2.2, ESPNL,
TGM1, CTB-50E14.5, AC009961.2, TUFMP1, RP11-1012A1.7, RPL7P24, WNT4, TREH, TUBA8, AL135791.1, CTA-351J1.1, RP11-10F11.2, COQ10A, SOCS2, PYGM, OR7E106P, FCRLB, RP11-113A11.1, PC, GSG1L, AC005019.2, FUNDC2P3, GAPDHP60, JPH3, SCIMP,
SEPTIN7P7, RP11-428J1.2, AC010150.1, PAGE1, TOPORS, RP11-297L17.6, NME1-NME2, RPS2P5, UPK3BL1, RP11-447H19.1, PIWIL3, TBC1D25, MCAT, IMPDH1, KRT18P66, RP11-436M15.1, AC005480.1, TMEM200B, AC009963.5, BMPER, RPS8P10, RP11-64K7.1, RP3-334F4.2, RP11-274B21.4, AP000281.1,
CENPO, CCDC42, VIPR2, RPL35P3, RPL12P42, RPL12P15, RPS2P7, RPL7AP30, RP11-492M23.2, RPL5P11, KB-226F1.4, RP11-73E6.2, H4C12, PLAC9, DYNLL1P2, CD200R1L, SLC5A5, SERPINF2, TRPV4, RPS8, RP11-129B9.1, LINGO2, TIGD5, CCDC61, RP5-867C24.1
